Disease: combined oxidative phosphorylation deficiency
Species: Danio rerio
Database: Alliance of Genome Resources disease annotations
Description: A mitochondrial metabolism disease that is characterized by growth retardation, microcephaly, hypertonia, encephalopathy, cardiomyopathy and liver dysfunction.
Identifier: DOID:0060286
Parent terms: is a mitochondrial metabolism disease
Child terms with annotated genes: combined oxidative phosphorylation deficiency 44 (1); combined oxidative phosphorylation deficiency 52 (1); combined oxidative phosphorylation deficiency 53 (1); combined oxidative phosphorylation deficiency 54 (1); combined oxidative phosphorylation deficiency 55 (1); combined oxidative phosphorylation deficiency 56 (1); combined oxidative phosphorylation deficiency 57 (1); combined oxidative phosphorylation deficiency 35 (1); combined oxidative phosphorylation deficiency 21 (1); combined oxidative phosphorylation deficiency 38 (1); combined oxidative phosphorylation deficiency 25 (1); combined oxidative phosphorylation deficiency 16 (1); combined oxidative phosphorylation deficiency 28 (1); combined oxidative phosphorylation deficiency 30 (1); combined oxidative phosphorylation deficiency 9 (1); combined oxidative phosphorylation deficiency 5 (1); combined oxidative phosphorylation deficiency 1 (1); combined oxidative phosphorylation deficiency 39 (1); combined oxidative phosphorylation deficiency 19 (1); combined oxidative phosphorylation deficiency 14 (1); combined oxidative phosphorylation deficiency 20 (1); combined oxidative phosphorylation deficiency 8 (1); combined oxidative phosphorylation deficiency 10 (1); combined oxidative phosphorylation deficiency 11 (1); combined oxidative phosphorylation deficiency 36 (1); combined oxidative phosphorylation deficiency 2 (1); combined oxidative phosphorylation deficiency 18 (1); combined oxidative phosphorylation deficiency 24 (1); combined oxidative phosphorylation deficiency 3 (1); combined oxidative phosphorylation deficiency 7 (1); combined oxidative phosphorylation deficiency 31 (2); combined oxidative phosphorylation deficiency 27 (1); combined oxidative phosphorylation deficiency 26 (1); combined oxidative phosphorylation deficiency 15 (1); combined oxidative phosphorylation deficiency 32 (1); combined oxidative phosphorylation deficiency 12 (1); combined oxidative phosphorylation deficiency 4 (1); combined oxidative phosphorylation deficiency 33 (1); combined oxidative phosphorylation deficiency 17 (1); combined oxidative phosphorylation deficiency 34 (1); combined oxidative phosphorylation deficiency 22 (1); combined oxidative phosphorylation deficiency 37 (1); combined oxidative phosphorylation deficiency 23 (1); combined oxidative phosphorylation deficiency 29 (1); combined oxidative phosphorylation deficiency 6 (1); combined oxidative phosphorylation deficiency 49 (1); combined oxidative phosphorylation deficiency 50 (1); combined oxidative phosphorylation deficiency 48 (1); combined oxidative phosphorylation deficiency 45 (1); combined oxidative phosphorylation deficiency 47 (1); combined oxidative phosphorylation deficiency 46 (1); combined oxidative phosphorylation deficiency 43 (1); combined oxidative phosphorylation deficiency 40 (1); combined oxidative phosphorylation deficiency 42 (1); combined oxidative phosphorylation deficiency 41 (1); combined oxidative phosphorylation deficiency 51 (1)
Evidence codes: IEA electronic annotation; TAS traceable author statement

Associated genes (5):
- fastkd2 (FASTK mitochondrial RNA regulator 2): implicated, TAS PMID:31944455
- mrpl39 (mitochondrial ribosomal protein L39): implicated via orthology, IEA based on MRPL39 (Hsa)
- mrpl49 (mitochondrial ribosomal protein L49): implicated via orthology, IEA based on MRPL49 (Hsa)
- mto1 (mitochondrial tRNA translation optimization 1): implicated via orthology, IEA based on Mto1 (Mmu)
- tefm (transcription elongation factor, mitochondrial): implicated via orthology, IEA based on TEFM (Hsa)

Further genes annotated to more specific terms (55):
- aars2 (alanyl-tRNA synthetase 2, mitochondrial (putative))
- aifm1 (apoptosis inducing factor mitochondria associated 1)
- atp5f1a (ATP synthase F1 subunit alpha)
- c1qbp (complement C1q binding protein)
- cars2 (cysteinyl-tRNA synthetase 2, mitochondrial)
- crls1 (cardiolipin synthase 1)
- ears2 (glutamyl-tRNA synthetase 2, mitochondrial)
- elac2 (elaC ribonuclease Z 2)
- fars2 (phenylalanyl-tRNA synthetase 2, mitochondrial)
- gatb (glutamyl-tRNA amidotransferase subunit B)
- gatc (glutamyl-tRNA amidotransferase subunit C)
- gfm1 (G elongation factor, mitochondrial 1)
- gfm2 (GTP dependent ribosome recycling factor mitochondrial 2)
- gtpbp3 (GTP binding protein 3, mitochondrial)
- lyrm4a (LYR motif containing 4 a)
- mars2 (methionyl-tRNA synthetase 2, mitochondrial)
- micos13 (mitochondrial contact site and cristae organizing system subunit 13)
- mief2 (mitochondrial elongation factor 2)
- mipepa (mitochondrial intermediate peptidase a)
- mipepb (mitochondrial intermediate peptidase b)
- mrpl12 (mitochondrial ribosomal protein L12)
- mrpl3 (mitochondrial ribosomal protein L3)
- mrpl44 (mitochondrial ribosomal protein L44)
- mrps14 (mitochondrial ribosomal protein S14)
- mrps16 (mitochondrial ribosomal protein S16)
- mrps2 (mitochondrial ribosomal protein S2)
- mrps22 (mitochondrial ribosomal protein S22)
- mrps23 (mitochondrial ribosomal protein S23)
- mrps25 (mitochondrial ribosomal protein S25)
- mrps28 (mitochondrial ribosomal protein S28)
- mrps34 (mitochondrial ribosomal protein S34)
- mrps7 (mitochondrial ribosomal protein S7)
- mtfmt (mitochondrial methionyl-tRNA formyltransferase)
- mtrfr (mitochondrial translation release factor in rescue)
- nars2 (asparaginyl-tRNA synthetase 2, mitochondrial)
- nfs1 (NFS1 cysteine desulfurase)
- nsun3 (NOP2/Sun RNA methyltransferase 3)
- polrmt (polymerase (RNA) mitochondrial (DNA directed))
- prorp (protein only RNase P catalytic subunit)
- ptcd3 (pentatricopeptide repeat domain 3)
- qrsl1 (glutaminyl-tRNA amidotransferase subunit QRSL1)
- rmnd1 (required for meiotic nuclear division 1 homolog)
- sfxn4 (sideroflexin 4)
- slc25a26 (solute carrier family 25 member 26)
- tamm41 (TAM41 mitochondrial translocator assembly and maintenance homolog)
- tars2 (threonyl-tRNA synthetase 2, mitochondrial)
- timm22 (translocase of inner mitochondrial membrane 22 homolog (yeast))
- trit1 (tRNA isopentenyltransferase 1)
- trmt10c (tRNA methyltransferase 10C, mitochondrial RNase P subunit)
- trmt5 (tRNA methyltransferase 5)
- tsfm (Ts translation elongation factor, mitochondrial)
- tufm (Tu translation elongation factor, mitochondrial)
- txn2 (thioredoxin 2)
- vars2 (valyl-tRNA synthetase 2, mitochondrial)
- zgc:153521 (zgc:153521)
